Organism: Homo sapiens
Source: Harmonizome dataset GO Biological Process Annotations 2023
Set type: biological process
Association: gene-biological process associations from curated gene annotations
Measurement: association by literature curation

Genes (7):
PLA2G4A MOGAT3 DGAT2 DGAT2L6 MOGAT2 AWAT2 DGAT1

Set: monoacylglycerol biosynthetic process
Link: http://amigo.geneontology.org/amigo/term/GO_0006640
